HNRNPUL1 (heterogeneous nuclear ribonucleoprotein U like 1)
Homo sapiens, TFLink, small- and large-scale evidence

Targets (1347):
AAGAB, ABCA5, ABCB10, ABHD14A, ABHD14A-ACY1, ABHD14B, ABI2, ACADVL, ACLY, ACOT13, ACOX3, ACSF3, ACSL4, ACSM3, ACSS2, ACSS3, ACTB, ACTMAP, ACTR3C, ACTR8, ACY1, ACYP2, ADARB1, ADAT2, ADAT3,
ADCK1, ADCY6, ADGRG6, ADH6, ADPRS, ADRM1, ADSS2, AFM, AFTPH, AGPS, AGRN, AHCTF1, AK6, AKIRIN1, AKR1C4, ALAD, ALAS1, ALDH18A1, ALG3, ALG5, ALKBH4, ALYREF, AMACR, AMN, ANAPC11,
ANAPC2, ANGEL1, ANKEF1, ANKFY1, ANKMY1, ANKRD12, ANKS4B, ANXA11, AP1B1, AP1S1, AP4M1, APOB, APOH, APP, APPL1, ARFGAP1, ARFGAP2, ARFGEF2, ARFRP1, ARHGAP12, ARHGAP29, ARHGEF1, ARHGEF12, ARHGEF18, ARHGEF28,
ARHGEF37, ARHGEF7, ARID1A, ARID1B, ARID2, ARIH1, ARK2N, ARL2BP, ARL5A, ARL6IP1, ARRDC2, ASAH1, ASH1L, ASNS, ASPSCR1, ASXL1, ATAD3A, ATF3, ATF7IP2, ATG13, ATG16L1, ATG16L2, ATG4B, ATP1A1, ATP1B1,
ATP5F1E, ATP5ME, ATP6V0E2, ATP9B, ATRIP, ATRN, ATXN2L, ATXN7, AUP1, AURKAIP1, AVL9, AVPI1, AXIN2, B3GAT3, B4GALT6, BACE1, BAD, BAP18, BCAR1, BCL2L1, BCL2L11, BHLHE40, BICRA, BIRC5, BKGD,
BLMH, BNIP3, BORCS8, BPHL, BPTF, BRD3OS, BTBD1, BTBD16, BTK, BZW1, C11orf68, C12orf57, C16orf95, C18orf32, C19orf47, C21orf58, C21orf91, C2CD5, C3, C5, C5orf24, C6orf47, C7orf25, C8A, C8orf33,
C8orf76, C8orf82, C9orf43, C9orf78, CA8, CACUL1, CACYBP, CADM1, CALM1, CALM2, CALM3, CAMLG, CAPNS1, CAPRIN2, CARD19, CARINH, CAST, CATSPERD, CBX4, CC2D1B, CCDC12, CCDC34, CCDC57, CCDC88A, CCDC91,
CCN1, CCNL1, CCNL2, CCT4, CD320, CD99, CDC25C, CDC42EP4, CDC73, CDIP1, CDK5RAP1, CDKN2C, CDKN2D, CEBPA, CEMP1, CENPS, CENPS-CORT, CENPT, CENPU, CEP43, CEP57, CEP76, CERS6, CFAP410, CFAP99,
CFH, CGN, CHAF1B, CHAMP1, CHCHD7, CHCT1, CHD2, CHDH, CHRAC1, CHTF8, CIRBP, CISD3, CITED2, CLASP1, CLCC1, CLCN5, CLCN7, CLIC4, CLK3, CLTC, CLUH, CMTR1, CNBP, CNKSR3, CNN3,
CNOT11, CNOT6, CNPPD1, COG1, COG5, COMMD1, COPS5, COPS7B, COPS9, CORO1C, COX19, COX4I1, CPB2, CPD, CPEB2, CPPED1, CPSF4, CRB3, CRBN, CREB3, CRELD1, CRTC2, CSNK1A1, CSNK1D, CSPP1,
CSRNP1, CSRNP2, CTDSP1, CTNNB1, CTSB, CTTNBP2, CUL4A, CUL7, CXADR, CYP20A1, CYP27A1, CYP51A1, CYREN, CYRIB, CZIB, DAB1, DAGLA, DBNL, DCAF17, DCP1A, DCUN1D2, DCUN1D4, DCXR, DDAH2, DDB1,
DDC, DDX1, DDX20, DDX51, DDX59, DECR2, DENND5A, DENND6A, DENR, DEPDC1B, DERPC, DESI2, DEXI, DGAT1, DGAT2, DGKQ, DHTKD1, DHX30, DHX35, DIAPH1, DICER1, DIDO1, DISC1, DLG4, DLL1,
DMPK, DMTF1, DNAJB1, DNAJB2, DNAJB4, DNAJC5, DNM1L, DOCK7, DOLK, DPP4, DPY19L4, DRAP1, DRC7, DSCC1, DSP, DTWD1, DUS1L, DUS4L, DUSP6, DYNLL1, DYNLT2, DYRK1A, E2F6, ECD, ECE1,
ECE2, ECI1, EDC4, EDF1, EED, EEF1A1, EEF1AKMT2, EEF1AKMT4, EEF1AKMT4-ECE2, EEF1D, EEFSEC, EEPD1, EFCAB13, EGR1, EIF1B, EIF2B1, EIF2B4, EIF2D, EIF3M, EIF4E2, EIF4G2, ELAC1, ELAC2, ELF1, ELF2,
ELK1, ELK4, ELP2, EMC1, EMC8, EME2, ENC1, ENO1, ENOPH1, ENPP3, ENTR1, EPAS1, EPB41L5, EPC2, EPCAM, EPN1, EPS8, ERBIN, ERF, ERI1, ERMARD, ERN1, ESYT1, EXD3, EXOC2,
EXOSC3, EXOSC8, EXTL3, F11, FAAH, FAAP100, FABP1, FADS1, FAF1, FAM120B, FAM131A, FAM133B, FAM149B1, FAM162A, FAM222A, FAM227B, FAM53C, FAM76B, FAN1, FANCA, FANCC, FASTK, FAT1, FBF1, FBLN1,
FBXL6, FBXO17, FBXO22, FBXO31, FBXO36, FBXW8, FCGRT, FCHSD2, FDXR, FGA, FGB, FGD4, FGFR4, FKBP1A, FKBP7, FLNA, FLOT1, FLYWCH1, FMNL2, FNTA, FOXA3, FOXJ3, FOXK2, FOXO3, FOXP1,
FRAT2, FTSJ1, FUS, FXN, FYN, FYTTD1, FZD5, G6PC1, GADD45A, GADD45GIP1, GALE, GALNS, GAN, GARS1, GAS2, GAS2L1, GAS2L3, GATAD2A, GCFC2, GCN1, GDI2, GEMIN7, GET1, GET4, GFER,
GFI1, GGNBP2, GID8, GJB1, GK5, GLIS2, GLOD4, GLTPD2, GLUD1, GLUL, GLYCTK, GNB2, GNE, GNPNAT1, GNPTG, GOLGA5, GOLT1A, GPAA1, GPCPD1, GPR137, GPR39, GPS2, GPSM2, GPT2, GPX4,
GRAMD2B, GRB7, GSDMD, GTF2E2, GTF2H3, GZF1, H1-0, H2AC11, H2AC6, H2BC4, H3-3A, H6PD, HAAO, HACE1, HADHA, HAPSTR1, HARBI1, HAUS8, HAVCR1, HBE1, HBG2, HBS1L, HDHD2, HEATR5A, HEBP2,
HECTD1, HERC3, HERPUD1, HERPUD2, HEXIM2, HGD, HGFAC, HIBADH, HIC1, HIP1, HIPK3, HIRA, HLCS, HMGA1, HMGB1, HMGN2, HMOX1, HNF4A, HNF4G, HNRNPAB, HNRNPD, HNRNPDL, HNRNPU, HNRNPUL1, HPCAL1,
HPN, HPS3, HSD17B2, HSP90AA1, HSP90AB1, HTRA2, HUS1, HYAL3, IARS1, ICE2, ID2, IDE, IDI1, IDUA, IFT54, IGF2BP3, IGFBP1, IL17RB, IL6ST, ILK, IMPA2, IMPDH2, INCA1, ING1, ING2,
INPP5A, INSR, INTS10, IPO13, IQCE, IQCH, IQGAP2, IRF2, IRF2BP2, ISOC2, IST1, ITGAV, ITPR2, JAGN1, JMJD4, JPT1, JUNB, JUND, KANSL3, KAT6A, KATNA1, KAZALD1, KCNAB2, KCTD18, KDM3B,
KEAP1, KHDRBS1, KHK, KIAA0232, KIF13A, KIF16B, KIF1B, KIF1C, KIFC2, KIFC3, KLB, KLC2, KLF13, KLF6, KLHL7, KMT2A, KMT2C, KMT5B, KPNB1, KRCC1, KRI1, KYAT1, LAD1, LAMB1, LAMTOR5,
LATS1, LATS2, LDHA, LLGL2, LMNTD2, LMTK2, LOC730098, LONP1, LRATD2, LRCH3, LRP10, LRP12, LRRC1, LRRC23, LRRC27, LRRC41, LRRC47, LRRC59, LRRC61, LRRC71, LRRC8A, LRWD1, LSM11, LSM14B, LSM2,
LSM5, LUC7L, LUC7L3, LYPLA1, LYRM1, LZIC, LZTR1, MACROD1, MADCAM1, MAF1, MAFF, MAML3, MAN1A2, MAN2A1, MANBAL, MAP1LC3B, MAP2K1, MAP2K6, MAP3K1, MAP3K9, MAPK1IP1L, MAPK6, MAPKAP1, MAPKBP1, MARCHF7,
MARCHF8, MARCKSL1, MARF1, MARK3, MARK4, MAT2A, MAT2B, MBD2, MBTPS1, MCL1, MCM4, MCM7, MCOLN1, MCRIP2, MDM4, MED15, MED23, MEF2B, MEPCE, METAP1D, METTL8, METTL9, MFF, MFN2, MFSD11,
MFSD12, MGME1, MIA2, MIB2, MIEN1, MIER1, MINK1, MIX23, MKKS, MKLN1, MLF2, MOB4, MOSPD3, MRM2, MRM3, MRPL12, MRPL15, MRPL20, MRPL38, MRPL4, MRPL40, MRPL58, MRPS2, MRPS31, MRPS34,
MRTO4, MSH4, MSH5, MSL1, MSL2, MSRB1, MST1, MT2A, MTARC1, MTERF4, MTF2, MTHFS, MTRES1, MTTP, MUTYH, MYADM, MYH10, MYL12B, MYL5, MYO1B, MYO9B, MZT2A, MZT2B, N4BP2L1, NAA80,
NAB2, NABP1, NAE1, NAPB, NARF, NBEAL2, NBN, NCOA3, NCOA7, NDE1, NDST2, NDUFC2, NDUFC2-KCTD14, NDUFS7, NDUFV3, NECAB3, NECTIN3, NEMP1, NEURL3, NFAT5, NFATC3, NFE2L1, NFE2L2, NFIB, NFKB2,
NFKBIA, NFKBIZ, NFYC, NHLRC3, NHSL1, NIPSNAP2, NIT2, NKAIN4, NKTR, NLE1, NMNAT1, NOC4L, NOL7, NOP56, NOXA1, NOXO1, NPAS1, NPC1, NPLOC4, NPM1, NR1D2, NRP1, NSD2, NSD3, NSFL1C,
NSL1, NUDT1, NUDT22, NUDT3, NUP188, NUP50, NUTF2, OCEL1, OLA1, OMA1, OR51B5, ORAI1, ORMDL1, OSBP2, OST4, OTUD7B, OVCA2, P4HA1, PABPC1, PABPN1, PAIP1, PAK4, PAQR9, PARP1, PCBD1,
PCID2, PCK2, PCMTD2, PCNT, PDCL3, PDE6D, PDE7A, PDE8A, PDGFC, PDIA3, PDIA6, PDIK1L, PDK1, PDLIM5, PDLIM7, PDS5A, PDXDC1, PEX3, PGAM1, PGAM5, PGRMC2, PGS1, PHF3, PHKB, PHLDA1,
PHYH, PICALM, PIERCE1, PIEZO1, PIGS, PIK3R1, PITPNA, PITPNB, PIWIL4, PJVK, PKHD1, PKM, PLAG1, PLAGL2, PLCG1, PLD3, PLD6, PLEC, PLEKHA3, PLEKHA8, PLEKHF2, PLEKHG3, PLPBP, PLPP5, PLSCR4,
PMPCA, PMS1, POFUT1, POFUT3, POLDIP2, POLDIP3, POLE3, POLG, POM121, POMT1, POR, PPFIA1, PPIL4, PPM1K, PPP1R15A, PPP1R15B, PPP1R3C, PPP2R2D, PPP4R3A, PPP5D1P, PPP6C, PPP6R3, PRC1, PRDX1, PRDX2,
PRELID2, PRELID3A, PRKCD, PRKDC, PRKRA, PRMT7, PROSER1, PROX1, PRPSAP1, PRR5, PRR5-ARHGAP8, PRR7, PRRT1B, PRSS27, PRTG, PSMD11, PSMD12, PSMD13, PSMD3, PSME4, PSMF1, PSMG1, PSMG2, PSMG3, PSMG4,
PSTK, PTCD1, PTEN, PTGES3, PTK2, PTP4A1, PTP4A2, PTPN2, PTPRA, PTPRK, PXT1, PYGL, QKI, QTGAL, RAB32, RAB36, RAB43, RABGGTA, RAD17, RAD23A, RAD23B, RAD9A, RAF1, RAP2B, RASL11A,
RASSF3, RASSF7, RBBP6, RBM15B, RBM39, RBM4B, RBM6, RBMX, RBP4, RBSN, RCC1, RCN2, RDH12, RDH14, RELA, RETREG2, RETREG3, RFESD, RFXANK, RGCC, RHNO1, RIC1, RING1, RMDN1, RMDN2,
RMDN3, RMND5A, RNF123, RNF14, RNF19B, RNF207, RNF38, ROCK2, RPAP3, RPL13, RPL18, RPL18A, RPL3, RPL36A, RPL36A-HNRNPH2, RPL9, RPP38, RPS15, RPS20, RPSA, RREB1, RRM2, RRP1, RRP12, RRP8,
RSAD1, RSPH14, RTEL1, RTEL1-TNFRSF6B, RTF2, RTKN, RTTN, RUBCN, RUSC2, RUSF1, RWDD3, S100PBP, SAFB, SAFB2, SAR1A, SARAF, SATB2, SCAF1, SCAF8, SCAMP4, SCAP, SCG5, SCN1A, SCRIB, SDCBP,
SEC14L1, SEC22C, SEC63, SEL1L, SEMA4B, SEMA4G, SENP5, SEPTIN1, SEPTIN7, SEPTIN9, SERPINA10, SERPINA4, SERPINA5, SERPINA7, SERPINB1, SESN2, SETD1A, SETD5, SETX, SF1, SFR1, SGK2, SGMS1, SGO2, SH2B3,
SH3TC1, SHARPIN, SHH, SIK2, SIRAL2, SIRPA, SIRT1, SIRT3, SIRT7, SIX5, SKA1, SKIDA1, SLC11A2, SLC16A1, SLC16A10, SLC1A4, SLC22A23, SLC25A12, SLC25A16, SLC25A35, SLC2A4RG, SLC31A2, SLC33A2, SLC34A1, SLC35B2,
SLC38A2, SLC39A13, SLC39A14, SLC39A5, SLC39A6, SLC39A7, SLC52A2, SLC66A3, SLC7A6OS, SLC9A1, SLC9D1, SLTM, SLX9, SMAD1, SMAD3, SMAD5, SMAD7, SMARCA4, SMARCD2, SMDT1, SMIM14, SMIM29, SMPD4, SNAP47, SNAPC2,
SNAPC5, SNORC, SNRNP70, SNRPA, SNTB2, SNX17, SNX5, SOCS5, SOD2, SORBS2, SOS1, SOX12, SP3, SPAST, SPECC1, SPHK1, SPON2, SPR, SPRED1, SPRY2, SPRYD7, SPSB2, SRCIN1, SREK1, SRI,
SRPK1, SRRT, SRSF2, SRSF9, SSNA1, STAG1, STARD3, STARD4, STARD7, STARD9, STAT1, STK25, STK32C, STK38L, STMN3, STMP1, STOML1, STRBP, STRN, STX16, STX16-NPEPL1, STX18, STX6, SUN2, SUPT3H,
SUPT4H1, SURF1, SURF2, SYDE2, SYMPK, SYNCRIP, SYNE1, SYNRG, SYP, TAB1, TADA1, TAF15, TAF1D, TAF5L, TAF9, TAFA2, TALDO1, TANK, TATDN3, TBC1D14, TBC1D5, TBC1D8, TBCD, TBX15, TBX2,
TCEA1, TCEA2, TCF12, TCF25, TDP1, TDP2, TDRD7, TEDC2, TENT5A, TEX22, TF, TGFA, TGFBR3, THAP4, THAP7, THAP8, THEM4, THOP1, TIGD1, TIGD5, TIMCC, TINAG, TJP1, TKFC, TLCD1,
TLE4, TLL2, TLN1, TMEM106B, TMEM170B, TMEM222, TMEM25, TMEM263, TMEM37, TMEM41A, TMEM72, TMPO, TMPRSS9, TNRC6A, TOB1, TOB2, TOE1, TOMM22, TOP3B, TP53BP2, TPD52, TPI1, TPM1, TPRN, TRAM1,
TRAPPC2L, TRAPPC9, TREX1, TRIB2, TRIM28, TRIP12, TRIR, TRMU, TRNAU1AP, TRNP1, TRPC4AP, TRPT1, TSEN15, TSLIG3C, TSPAN10, TSR3, TTI2, TTLL12, TUBB, TUBB2A, TUBB2B, TUBG1, TUBGCP3, TUT7, TXLNA,
TYMP, U2SURP, UBALD1, UBALD2, UBE2D3, UBE2F, UBE2F-SCLY, UBE2M, UBE2Q1, UBE2V2, UBE3D, UBE4B, UBQLN1, UBXN2B, UGT2B4, UQCC6, UQCRH, URB2, USP15, USP20, USP24, USP27X, USP3, USP32, USP36,
USP42, USP45, USP47, USP53, UTP4, UTRN, VARS2, VASN, VASP, VAV2, VCP, VCPKMT, VIM, VMA12, VPS13D, VPS37D, VSIG10, VSIR, VSNL1, VWA5B2, VWA8, WARS1, WAS, WASL, WBP4,
WDFY1, WDR25, WDR37, WDR45B, WDR62, WDR74, WDR90, WDTC1, WTAP, XPO7, XPOT, XRN1, XRN2, XTBD1, YAP1, YARS1, YKT6, YTHDF2, YWHAB, YWHAQ, ZBED4, ZBTB26, ZC3H10, ZC3H12A, ZC3H18,
ZC3H3, ZC3H6, ZC3H7A, ZCCHC4, ZCWPW1, ZER1, ZFAND2A, ZFAND6, ZFP36L2, ZFP64, ZFTRAF1, ZFYVE28, ZFYVE9, ZGPAT, ZMYM3, ZNF10, ZNF148, ZNF181, ZNF232, ZNF250, ZNF251, ZNF276, ZNF280D, ZNF329, ZNF331,
ZNF337, ZNF341, ZNF384, ZNF398, ZNF410, ZNF425, ZNF446, ZNF48, ZNF517, ZNF609, ZNF621, ZNF644, ZNF652, ZNF696, ZNF76, ZNF775, ZNF787, ZNF821, ZNF891, ZNFX1, ZNHIT2, ZNRF2
